Organism: Homo sapiens
Source: Enrichr library Orphanet Augmented 2021
Set type: genes associated with a disease
Resource: http://www.orphadata.org/

Genes (101):
- ACTL6B (actin like 6B)
- ADGRA1 (adhesion G protein-coupled receptor A1)
- ALDOC (aldolase, fructose-bisphosphate C)
- ANKRD46 (ankyrin repeat domain 46)
- AQP4 (aquaporin 4)
- ATL1 (atlastin GTPase 1)
- ATP6V1G2 (ATPase H+ transporting V1 subunit G2)
- BTBD8 (BTB domain containing 8)
- C11orf87 (chromosome 11 open reading frame 87)
- CA10 (carbonic anhydrase 10 (inactive))
- CACNG3 (calcium voltage-gated channel auxiliary subunit gamma 3)
- CADM2 (cell adhesion molecule 2)
- CALY (calcyon neuron specific vesicular protein)
- CAMTA1 (calmodulin binding transcription activator 1)
- CARTPT (CART prepropeptide)
- CNTNAP4 (contactin associated protein family member 4)
- DLG2 (discs large MAGUK scaffold protein 2)
- DNAJC6 (DnaJ heat shock protein family (Hsp40) member C6)
- DUSP26 (dual specificity phosphatase 26)
- DYNC1I1 (dynein cytoplasmic 1 intermediate chain 1)
- GABRB1 (gamma-aminobutyric acid type A receptor subunit beta1)
- GABRG1 (gamma-aminobutyric acid type A receptor subunit gamma1)
- GABRG2 (gamma-aminobutyric acid type A receptor subunit gamma2)
- GDAP1 (ganglioside induced differentiation associated protein 1)
- GET1 (guided entry of tail-anchored proteins factor 1)
- GNG3 (G protein subunit gamma 3)
- GPC5 (glypican 5)
- GRIA2 (glutamate ionotropic receptor AMPA type subunit 2)
- GRM1 (glutamate metabotropic receptor 1)
- GRM3 (glutamate metabotropic receptor 3)
- GRM5 (glutamate metabotropic receptor 5)
- HAPLN2 (hyaluronan and proteoglycan link protein 2)
- HDHD2 (haloacid dehalogenase like hydrolase domain containing 2)
- HTR5A (5-hydroxytryptamine receptor 5A)
- KBTBD3 (kelch repeat and BTB domain containing 3)
- KCNC2 (potassium voltage-gated channel subfamily C member 2)
- KCNJ9 (potassium inwardly rectifying channel subfamily J member 9)
- KCTD16 (potassium channel tetramerization domain containing 16)
- KIF5A (kinesin family member 5A)
- KIFAP3 (kinesin associated protein 3)
- KLHL32 (kelch like family member 32)
- KRT222 (keratin 222)
- LANCL1 (LanC like glutathione S-transferase 1)
- LRRTM3 (leucine rich repeat transmembrane neuronal 3)
- MAGEE2 (MAGE family member E2)
- MDH1 (malate dehydrogenase 1)
- MMD2 (monocyte to macrophage differentiation associated 2)
- MT3 (metallothionein 3)
- NAP1L3 (nucleosome assembly protein 1 like 3)
- NAPB (NSF attachment protein beta)
- NDUFA5 (NADH:ubiquinone oxidoreductase subunit A5)
- NEUROD6 (neuronal differentiation 6)
- NGB (neuroglobin)
- NKAIN2 (sodium/potassium transporting ATPase interacting 2)
- NSG2 (neuronal vesicle trafficking associated 2)
- NTSR2 (neurotensin receptor 2)
- NXPH1 (neurexophilin 1)
- OLFM3 (olfactomedin 3)
- OPALIN (oligodendrocytic myelin paranodal and inner loop protein)
- OPCML (opioid binding protein/cell adhesion molecule like)
- OR2L13 (olfactory receptor family 2 subfamily L member 13)
- PAK5 (p21 (RAC1) activated kinase 5)
- PCMT1 (protein-L-isoaspartate (D-aspartate) O-methyltransferase)
- PEX5L (peroxisomal biogenesis factor 5 like)
- PHYHIPL (phytanoyl-CoA 2-hydroxylase interacting protein like)
- PPFIA2 (PPFI scaffold protein A2)
- PREPL (prolyl endopeptidase like)
- PSD2 (pleckstrin and Sec7 domain containing 2)
- QDPR (quinoid dihydropteridine reductase)
- RAB3A (RAB3A, member RAS oncogene family)
- RAB3C (RAB3C, member RAS oncogene family)
- RAB6B (RAB6B, member RAS oncogene family)
- RALYL (RALY RNA binding protein like)
- RANBP3L (RAN binding protein 3 like)
- RFPL1 (ret finger protein like 1)
- RIT2 (Ras like without CAAX 2)
- SCN2A (sodium voltage-gated channel alpha subunit 2)
- SCRT1 (scratch family transcriptional repressor 1)
- SERPINI1 (serpin family I member 1)
- SH3GL2 (SH3 domain containing GRB2 like 2, endophilin A1)
- SLC17A6 (solute carrier family 17 member 6)
- SLC39A12 (solute carrier family 39 member 12)
- SLITRK2 (SLIT and NTRK like family member 2)
- SNAP25 (synaptosome associated protein 25)
- SNAP91 (synaptosome associated protein 91)
- SNCB (synuclein beta)
- SPHKAP (SPHK1 interactor, AKAP domain containing)
- SPOCK3 (SPARC (osteonectin), cwcv and kazal like domains proteoglycan 3)
- ST8SIA3 (ST8 alpha-N-acetyl-neuraminide alpha-2,8-sialyltransferase 3)
- STMN4 (stathmin 4)
- STXBP5L (syntaxin binding protein 5L)
- SYNPR (synaptoporin)
- SYP (synaptophysin)
- SYT4 (synaptotagmin 4)
- TCEAL2 (transcription elongation factor A like 2)
- TCEAL5 (transcription elongation factor A like 5)
- TCEAL6 (transcription elongation factor A like 6)
- TMEM151A (transmembrane protein 151A)
- TMEM196 (transmembrane protein 196)
- TMEM59L (transmembrane protein 59 like)
- VSTM2B (V-set and transmembrane domain containing 2B)

Set: Familial encephalopathy with neuroserpin inclusion bodies ORPHA:85110
